Organism: Mus musculus
Source: miEAA, miRWalk GO mature

microRNAs (7):
- mmu-miR-34b-5p
- mmu-miR-17-5p
- mmu-miR-758-3p
- mmu-miR-136-5p
- mmu-miR-15a-5p
- mmu-miR-324-3p
- mmu-miR-19b-3p

microRNA set: GO0048562 embryonic organ morphogenesis
